Organism: Homo sapiens
Source: Orphanet rare diseases and associated genes

Associated genes (1):
- ANO10 (anoctamin 10): disease-causing germline mutation(s), PMID:21092923

Disease: Adult-onset autosomal recessive cerebellar ataxia
A rare, genetic, autosomal recessive cerebellar ataxia disease characterized by adulthood-onset of slowly progressive spinocerebellar ataxia, manifesting with gait and appendicular ataxia, dysarthria, ocular movement anomalies (e.g. horizontal, vertical, and/or downbeat nystagmus, hypermetric saccades), increased deep tendon reflexes and progressive cognitive decline. Additional variable features may include proximal leg muscle wasting and fasciculations, pes cavus, inspiratory stridor, epilepsy, retinal degeneration and cataracts. Brain imaging reveals marked cerebellar atrophy and electromyography shows evidence of lower motor neuron involvement.
Identifier: ORPHA:284289
Parent terms: is a Autosomal recessive cerebellar ataxia; is a Rare syndromic intellectual disability without multiple congenital anomalies/dysmorphic syndrome
